Organism: Homo sapiens
Source: MSigDB 2026.2.Hs, WikiPathways

Members (22):
DAPK2, EPB41L3, G3BP1, HSPB1, KIF1C, LMNA, MDH2, POR, PTPMT1, RAF1, RHBDD2, SFN, SNORA14A, SRRM3, SSC4D, STYXL1, TMEM120A, TMEM120B, YWHAG, ZP1, ZP2, ZP3

Gene list: WP_7Q11_23_DISTAL_COPY_NUMBER_VARIATION
7q11 23 distal copy number variation
Exact source: WP5401
